# hsa-miR-483-5p

Organism: Homo sapiens
Source: Harmonizome dataset TargetScan Predicted Nonconserved microRNA Targets
Set type: microRNA
Association: target gene-microRNA associations predicted using nonconserved miRNA seed sequences
Measurement: association by computational motif search

Genes (166):
CT62, RUSC1, IQCE, MYOM2, ALCAM, NCBP3, CLCN3, GPT2, MAPK3, PLA2G5, TRIM66, CACNG8, ACBD6, GFRA4, KIF4A, RPL31, ICAM4, CACYBP, HSH2D, USP4, GRK2, ZMYM6, TNFSF12-TNFSF13, MBTPS1, UGT3A1,
MARCKSL1, ARHGDIA, PIP5K1A, HR, TNFSF13, DNAAF9, SLC7A3, RIMS4, CRHR2, LINGO3, MARK2, MBD2, ASRGL1, ZNF417, PLEKHB2, IGSF9B, PROSER3, HIC2, KATNAL1, DNAAF10, SATB2, TSPYL5, EDA, TMEM143, PTRHD1,
IQSEC2, MECP2, WIZ, RRS1, RASA3, ZSWIM1, ADAMTS2, SHOX, CUTA, ASPN, TNN, GPC6, PLEKHG2, CTDSPL2, SLAMF6, IFIT3, RAD23B, ZNF587, MTCH1, TGIF2LY, MTRNR2L4, EVC, RNF121, CCDC167, FUT6,
TRIM56, KLF9, LAIR2, ESRRG, GPR3, CXXC5, A2ML1, EML2-AS1, PTMA, SLC67A2, SLC35B4, ACACB, ANO7, SMO, ZBED8, MRTO4, ZNF264, RNF149, SSC4D, ZNF714, JPH2, TSR1, ANKRD6, RECQL5, ABHD18,
MSC, FAM163B, SETD3, NCR3LG1, MCTS1, TRDN, ACO2, NECTIN1, USP49, ZNF440, TIMM29, SMDT1, OLA1, GCAT, ZNF250, FN3KRP, QRSL1, MRPL57, EXOC3-AS1, PIGO, CBS, FOXJ2, RINL, TMEM217, PDGFD,
PNOC, OBSL1, MAGEB10, TRIM73, TRIM74, CD82, DLG5, MTG2, MEA1, ZBP1, PIP5K1C, PPP1R13B, PCDHB9, RNASEH2C, CPNE5, SERPINB7, TEDDM1, SLC28A2, IDS, SACK1A, ZNF69, SIGLEC10, SNAPC1, QRFPR, SELENOO,
FUNDC2, ZNF461, SLC39A14, NPTX2, FOXN4, PTK6, ALKBH4, SAMD7, ZNF556, UBE2G1, SEMA3E, F2R, OASL, BACE2, PCLAF, NECTIN2

Link: http://www.targetscan.org/cgi-bin/targetscan/vert_70/targetscan.cgi?mirg=hsa-miR-483-5p
